# 19265129-Table1

Organism: Homo sapiens
Source: Harmonizome dataset GeneSigDB Published Gene Signatures
Set type: PubMedID
Association: gene-PubMedID associations by PubMedID of publication reporting gene signature
Measurement: association by data aggregation

Genes (41):
MAF, EBI3, PLA2G3, LY96, NNMT, KCNMB4, EFNA1, TSKS, BNC2, BCLAF1, SOCS3, MYCT1, GLT1D1, FGF21, TRIB3, SRPX2, ADH1A, FGG, ANGPTL4, CALB2, TNXB, PECAM1, STAT3, HMGCLL1, DFFB,
OR51E2, C16orf78, TNFRSF11A, JAK3, IL21R, CNN1, NLRP1, CD72, LMTK1, HTR3A, HCG4, PTGS1, MAPK4, LCN2, ABLIM3, TNS1

Study: PMID:19265129
Link: http://genesigdb.org/genesigdb/signaturedetail.jsp?signatureId=19265129-Table1
